Disease: syndromic microphthalmia 13
Species: Homo sapiens
Database: Alliance of Genome Resources disease annotations
Description: A syndromic microphthalmia characterized by colobomatous microphthalmia, microcephaly, short stature, and psychomotor retardation that has material basis in mutation in the HMGB3 gene on chromosome Xq28.
Identifier: DOID:0111811
Synonyms: colobomatous microphthalmia with microcephaly, short stature, and psychomotor retardation; MAINE MICROPHTHALMOS; MCOPS13; X-linked colobomatous microphthalmia-microcephaly-intellectual disability-short stature syndrome
Parent terms: is a X-linked monogenic disease; is a syndromic microphthalmia; is a microcephaly
Evidence codes: IAGP association of genotype and phenotype

Associated genes (1):
- HMGB3 (high mobility group box 3): implicated, IAGP
